TG(18:3(6Z,9Z,12Z)/24:0/18:4(6Z,9Z,12Z,15Z))
Homo sapiens, Harmonizome dataset HMDB Metabolites of Enzymes

Link: http://www.hmdb.ca/metabolites/HMDB52937
Set type: metabolite
Association: protein-metabolite associations by manual literature curation
Measurement: association by literature curation

Genes (34):
APOA1, APOA4, APOA5, APOB, APOC3, APOE, CD36, CEL, CES1, CETP, CPT1A, CPT1B, CPT2, DGAT1, DGAT2, LIPA, LIPC, LIPE, LIPF, LIPG, LPL, MGLL, MOGAT1, MOGAT2, MOGAT3,
MTTP, P4HB, PLB1, PNLIP, PNLIPRP1, PNLIPRP2, PNPLA3, PNPLA4, SLC27A1
